Organism: Homo sapiens
Source: ChEA3 tissue library, other lower GI
Content: genes co-expressed with the factor in samples of this tissue

Co-expressed genes (300):
NF1, ANKRD17, VWA8, KMT2A, HYDIN2, BRD10, ASH1L, EPG5, TBC1D5, TTC3, KMT2C, SEC31A, CLTC, FNDC3B, PRKDC, USP34, ZBED6, FAM186B, VPS13B, DNAJC13, DST, IRS1, TNKS, PSD3, ITPR2,
SETD2, SCAF8, DOCK7, SLC5A3, TRIP12, HUWE1, ASCC3, QSER1, SETX, RNF169, CNOT1, INVS, ATG2B, PBRM1, FER, MYCBP2, MACF1, NBAS, PSME4, DUTP7, MGA, RAB3GAP2, ARID2, BLTP1, ICE1,
DDHD1, NSD1, UBR1, UGGT1, SEC23IP, TP53BP1, CHD9, TASOR2, FOCAD, ADGRA3, RIMBP3, NIPBL, AC109631.1, UBE2CP1, POFUT3, ANKIB1, AFF4, ALMS1, PRDX3P4, BIRC6, PRR14L, PTPN2P2, COG5, HERC1, BPTF,
RP11-46A10.6, TET2, PCDHGB3, TRIP11, EXOC4, NRIP1, KIDINS220, ZFYVE9, ERCC6L2, PSMD10P1, AC004945.1, SPG11, BMPR2, ZNF81, MBD5, SEC24D, CDC42BPA, RP3-389A20.5, ARID1B, TANC1, RP11-301M17.2, MRTFB, KAT6A, PALLD, CACHD1,
CPLANE1, FNIP1, NEGR1, CLASP1, DIP2B, MKLN1, FBXO38, PBX1, ASXL2, ERCC6, BLTP3B, LYST, OR52B6, RP11-317B17.4, UBR3, JMJD1C, MAPK6P3, RALGAPA1, PEAK1, KDM5B, CHD8, RFX7, YLPM1, STAMBPL1, ANAPC1,
PDS5A, LRP6, GOLGB1, ATF7IP, SMG1, WDR7, ANKRD50, UBR5, RP11-484D2.3, FBXL4, SUSD1, UBR4, ARHGEF12, USP46, XPO4, PRDM5, MDN1, AK3P5, GIT2, RYK, RLIM, PCNX1, USP24, ATM, ADNP,
BPIFA3, EGFR, DLC1, RHOBTB1, PPP2R3A, RP11-677M14.6, ZZZ3, RABEP1, AQR, ANKRD28, ZNF106, DENND4C, LCLAT1, EIF2AK4, MIA3, AKAP11, SMG1P3, WDFY1, RP11-438J1.1, UTRN, KMT2E, PDS5B, TAS2R3, LATS1, TAS2R30,
RP11-177N22.2, MTATP6P11, DDX18P1, RP11-81B10.2, RAPGEF2, PIK3C2A, ATP2B1, TEAD1, ZNF407, COG6, KIAA0825, TMEM14EP, RPL9P16, FGD6, SLFN5, NCBP1, CDK13, SBNO1, ZMYM4, AGO1, CPED1, ERBIN, NUP160, RNF138P1, TSPYL5,
STAG1, COX6CP16, DOP1A, LNPK, CLDN20, TRAPPC11, ARFGEF1, TRPM7, GAPDHP39, ZNF318, USP32, SEC24B, RP11-86K22.1, RP1-37M3.8, ZNF148, PHF20L1, MON2, BBS9, CCDC6, ALS2, CDH11, MED13, RAD17P2, ERC1, PHF3,
CLCN5, AC104058.1, RP11-157K17.5, RP11-631M6.3, ZYG11B, ZNF623, FNDC3A, SYNRG, AMER1, IGF2R, POMK, POGK, CLOCK, RP11-680L20.1, DYNC2H1, ITGB1, PIK3C3, TTC28, IARS1, LRBA, SPRED1, DENND4A, HACD3, WAPL, EMSY,
PIK3R4, DYNC1H1, RP11-486G15.1, PHC3, DOCK1, EIF2AK2, ZNF704, SCD5, EXOC2, SUPT20H, RP1-261D10.1, AC002400.1, AC092881.1, WFDC12, RP11-508N12.3, NCOA1, AP004289.1, MAML2, NSMAF, SACS, DYM, RP11-420A21.1, RAB11FIP1P1, RP11-631M21.7, NBEA,
HMGB3P14, SETD5, TOGARAM1, EPC2, SYNE1, TUSC3, TIGD1, TPP2, SHPRH, KLHL11, CLN5, AL109923.1, AC124312.1, RP11-801G16.2, COL10A1, RPEP1, RPS6KC1, ATE1, RP1-95L4.2, AC093826.1, RP11-556G22.1, DNAJC16, TMEM131, CYP46A1, EP300

Transcription factor: ZBTB38 (zinc finger and BTB domain containing 38)
